GO term: toll-like receptor 9 signaling pathway
Species: Sus scrofa
Database: Gene Ontology annotations
Description: The series of molecular signals initiated by a ligand binding to the endolysosomal toll-like receptor 9.
Identifier: GO:0034162
Synonyms: TLR9 signaling pathway; toll-like receptor 9 signalling pathway
Parent terms: is a endolysosomal toll-like receptor signaling pathway
Aspect: biological process
Evidence codes: IBA biological aspect of ancestor; IEA electronic annotation

Genes annotated directly (1):
- UNC93B1 (unc-93 homolog B1, TLR signaling regulator): involved in, IBA; IEA

Genes annotated directly: involved in, IEA (10):
- NR1H4 (nuclear receptor subfamily 1 group H member 4)
- PIK3AP1 (phosphoinositide-3-kinase adaptor protein 1)
- TRAF6 (TNF receptor associated factor 6)
- IRAK1 (interleukin 1 receptor associated kinase 1)
- MYD88 (MYD88 innate immune signal transduction adaptor)
- IRAK4 (interleukin 1 receptor associated kinase 4)
- TNIP2 (TNFAIP3 interacting protein 2)
- TLR9 (toll like receptor 9)
- IRF5 (interferon regulatory factor 5)
- HAVCR2 (hepatitis A virus cellular receptor 2)
